Set: Myasthenia familial
Species: Homo sapiens
Database: Enrichr library Rare Diseases AutoRIF ARCHS4 Predictions
Set type: genes associated with a disease
Resource: https://amp.pharm.mssm.edu/geneshot/

Genes (200):
UNC93B1, TAP1, MPEG1, NPL, LYN, PARP14, ELF4, PPP1R18, PPM1M, RASSF5, RPS6KA1, MYO9B, TLR8, FGR, PFKFB3, TRIM25, HELZ2, TOM1, MYO1G, FCER1G, TRAF1, CYTH4, PARP12, CCR5, ARAP1,
SPHK1, BCL3, RAPGEF1, LILRA6, MAP2K3, IFNGR2, TYROBP, ADA2, C5AR1, PIK3R5, LILRB2, VAV1, PIM3, GRAMD1A, TGFB1, SIGLEC1, C3AR1, NCF2, THEMIS2, ITGAX, PILRA, TMEM127, MAN2B1, NCF1C, NCF1,
MSC, SOD2, VASP, CASP4, LGALS9, RNF19B, IFI30, STAT5A, SLC2A6, LRRC25, ZNF710, SOCS1, EFHD2, GBP2, NFKB1, GPR84, APOBR, IRF5, STX11, NCKAP1L, PTPN6, LSP1, MMP19, NCF1B, LACTB,
CD274, PLEKHO1, LAPTM5, AMPD3, TICAM1, HLA-E, NLRC5, LCP2, NOD2, GMIP, ADORA2A, TEP1, TNFAIP2, CASP5, MX2, CYBA, APOL6, GPSM3, ZNFX1, FERMT3, EHBP1L1, LCP1, ELL, OAS2, ARID5A,
PLCB2, PRKCD, IL10RA, CTSZ, ZC3H12A, IRF1, STXBP2, MGAT1, HCLS1, IL17RA, MOB3C, GRN, OASL, RELB, TNF, MAPKAPK2, PIK3AP1, PLAUR, LILRB3, CCRL2, TFEB, IRF7, CSF2RB, AOAH, AP5B1,
CHST15, NFKBIE, ARHGAP25, CD14, FMNL1, SLC43A2, ADGRE2, ICAM1, CD53, CD86, N4BP1, CD4, GPR132, HLA-B, WAS, OGFR, TBXAS1, TLR2, CTSS, SBNO2, SLC15A3, EMILIN2, FCGRT, HLA-A, AQP9,
ACSL1, LILRB1, IL1RN, ARHGAP45, IL6R, TNFAIP8, DHX58, PTAFR, TCIRG1, OSCAR, TYMP, TNFRSF14, SMAP2, CSF1R, CCR1, SIRPA, SQOR, CD40, TNFRSF1B, ARRB2, NINJ1, HCK, LILRB4, SLAMF7, EHD1,
SIGLEC9, PARP10, PSAP, CYBB, CYTH1, NFKB2, SECTM1, KLF13, SPI1, RHOG, ADAM8, ARHGAP30, DOCK2, IRAK2, CEBPB, STK40, PLEKHO2, STAT6, ARHGAP27, LITAF, CD68, IRF9, RIN3, WIPF1, TNIP1
